Cell type: Cancer cell, Lymphoid tissue, Hepatosplenic T-cell lymphoma
Species: Homo sapiens
Database: CellMarker 2.0
Cell Ontology: CL:0001064
Papers: Defining signatures of peripheral T-cell lymphoma with a targeted 20-marker gene expression profiling assay. Haematologica 2019 (PMID 31488561)
Tissue: Lymphoid tissue
Condition: Hepatosplenic T-cell lymphoma

Marker genes (2):
- EBER1: experiment (PMID 31488561)
- NCAM1 (neural cell adhesion molecule 1): reported as CD56; experiment (PMID 31488561)
